Organism: Homo sapiens
Source: Enrichr library Tabula Sapiens
Set type: marker genes of a cell type
Resource: https://tabula-sapiens-portal.ds.czbiohub.org/

Genes (100):
ACTG1 B2M CLDN4 COX4I1 EEF1A1 ELF3 FAU FOS FOSB FTH1 FTL HSP90AA1 HSPA1A JUN JUND KLF6 KRT19 KRT8 LYZ MT-ATP6 MT-CO1 MT-CO2 MT-CO3 MT-CYB MT-ND1
MT-ND2 MT-ND3 MT-ND4 MT-ND5 MT1G NACA PHGR1 PIGR PTMA RACK1 REG1A RPL10A RPL11 RPL12 RPL13A RPL14 RPL15 RPL18 RPL18A RPL19 RPL21 RPL23A RPL27A RPL28 RPL29
RPL3 RPL30 RPL32 RPL34 RPL35A RPL36 RPL37 RPL37A RPL39 RPL41 RPL5 RPL6 RPL7A RPL8 RPL9 RPLP0 RPLP1 RPLP2 RPS11 RPS13 RPS14 RPS15 RPS15A RPS16 RPS18
RPS19 RPS2 RPS20 RPS21 RPS23 RPS24 RPS26 RPS27 RPS27A RPS28 RPS29 RPS3 RPS3A RPS4X RPS5 RPS6 RPS7 RPS8 RPS9 RPSA S100A6 TFF1 TMSB10 TPT1 TSPAN8

Set: Small Intestine-paneth Cell Of Epithelium Of Small Intestine
